Organism: Homo sapiens
Source: Enrichr library GeDiPNet 2023
Set type: genes associated with a disease
Resource: http://gedipnet.bicnirrh.res.in/

Genes (87):
- MRPS6 (mitochondrial ribosomal protein S6)
- SH2B3 (SH2B adaptor protein 3)
- SORT1 (sortilin 1)
- ESR2 (estrogen receptor 2)
- TGFBR1 (transforming growth factor beta receptor 1)
- LTA (lymphotoxin alpha)
- VEGFA (vascular endothelial growth factor A)
- FBN1 (fibrillin 1)
- MRAS (muscle RAS oncogene homolog)
- WDR12 (WD repeat domain 12)
- APOB (apolipoprotein B)
- CCL2 (C-C motif chemokine ligand 2)
- PECAM1 (platelet and endothelial cell adhesion molecule 1)
- TERT (telomerase reverse transcriptase)
- TGFBR2 (transforming growth factor beta receptor 2)
- TCF21 (transcription factor 21)
- SMPD1 (sphingomyelin phosphodiesterase 1)
- ADAMTS7 (ADAM metallopeptidase with thrombospondin type 1 motif 7)
- LIPA (lipase A, lysosomal acid type)
- ADTRP (androgen dependent TFPI regulating protein)
- NOS3 (nitric oxide synthase 3)
- CD40LG (CD40 ligand)
- MIR146A (microRNA 146a)
- PROCR (protein C receptor)
- APOC3 (apolipoprotein C3)
- NAT2 (N-acetyltransferase 2)
- LMNA (lamin A/C)
- PRKG1 (protein kinase cGMP-dependent 1)
- MMP3 (matrix metallopeptidase 3)
- TGFB2 (transforming growth factor beta 2)
- CXCL12 (C-X-C motif chemokine ligand 12)
- HMOX1 (heme oxygenase 1)
- ABCG5 (ATP binding cassette subfamily G member 5)
- TRIB1 (tribbles pseudokinase 1)
- DDAH2 (DDAH family member 2, ADMA-independent)
- APOA1 (apolipoprotein A1)
- GNB3 (G protein subunit beta 3)
- MAT2A (methionine adenosyltransferase 2A)
- TGFB3 (transforming growth factor beta 3)
- ACTA2 (actin alpha 2, smooth muscle)
- ACE (angiotensin I converting enzyme)
- EPO (erythropoietin)
- LDLR (low density lipoprotein receptor)
- LOX (lysyl oxidase)
- HHIPL1 (HHIP like 1)
- KL (klotho)
- ANKS1A (ankyrin repeat and sterile alpha motif domain containing 1A)
- MIR146B (microRNA 146b)
- ABCG8 (ATP binding cassette subfamily G member 8)
- APOA5 (apolipoprotein A5)
- IRAK1 (interleukin 1 receptor associated kinase 1)
- CDKN2B (cyclin dependent kinase inhibitor 2B)
- MYH11 (myosin heavy chain 11)
- ESR1 (estrogen receptor 1)
- IRS1 (insulin receptor substrate 1)
- PHACTR1 (phosphatase and actin regulator 1)
- PCSK9 (proprotein convertase subtilisin/kexin type 9)
- PDGFD (platelet derived growth factor D)
- ABO (ABO, alpha 1-3-N-acetylgalactosaminyltransferase and alpha 1-3-galactosyltransferase)
- SMAD3 (SMAD family member 3)
- ANGPTL4 (angiopoietin like 4)
- MFAP5 (microfibril associated protein 5)
- LPA (lipoprotein(a))
- PPARG (peroxisome proliferator activated receptor gamma)
- GDF15 (growth differentiation factor 15)
- HECTD4 (HECT domain E3 ubiquitin protein ligase 4)
- JCAD (junctional cadherin 5 associated)
- ZC3HC1 (zinc finger C3HC-type containing 1)
- APCS (amyloid P component, serum)
- ELN (elastin)
- CYP7A1 (cytochrome P450 family 7 subfamily A member 1)
- KCNJ5 (potassium inwardly rectifying channel subfamily J member 5)
- MIA3 (MIA SH3 domain ER export factor 3)
- NPPB (natriuretic peptide B)
- PON1 (paraoxonase 1)
- CRP (C-reactive protein)
- MYLK (myosin light chain kinase)
- ABCA1 (ATP binding cassette subfamily A member 1)
- FOXE3 (forkhead box E3)
- PAPPA (pappalysin 1)
- PLPP3 (phospholipid phosphatase 3)
- LMOD1 (leiomodin 1)
- TRAF6 (TNF receptor associated factor 6)
- PTGS2 (prostaglandin-endoperoxide synthase 2)
- GUCY1A1 (guanylate cyclase 1 soluble subunit alpha 1)
- ATP2B1 (ATPase plasma membrane Ca2+ transporting 1)
- TLR4 (toll like receptor 4)

Gene set: Coronary Arteriosclerosis
